# growth factor activity

Organism: Rattus norvegicus
Source: Gene Ontology annotations
Aspect: molecular function
Evidence codes: IBA biological aspect of ancestor; IDA direct assay; IEA electronic annotation; IMP mutant phenotype; ISO sequence orthology; ISS sequence or structural similarity; NAS non-traceable author statement; TAS traceable author statement

The function that stimulates a cell to grow or proliferate. Most growth factors have other actions besides the induction of cell growth or proliferation.

Genes annotated directly (48):
- Areg (amphiregulin): enables, IDA PMID:2234093; IBA; IEA
- Artn (artemin): enables, IEA; ISS; IBA; ISO
- Bdnf (brain-derived neurotrophic factor): enables, TAS PMID:12427830; IBA
- Bmp2 (bone morphogenetic protein 2): enables, IDA PMID:12398941; IEA; ISO
- Bmp3 (bone morphogenetic protein 3): enables, IDA PMID:8950518; TAS PMID:8950518; IEA
- Bmp4 (bone morphogenetic protein 4): enables, IDA PMID:12475223; IEA
- Bmp6 (bone morphogenetic protein 6): enables, IDA PMID:9168801; IEA
- Btc (betacellulin): enables, IDA PMID:11564606
- Ccn2 (cellular communication network factor 2): enables, IDA PMID:10026205
- Ccn3 (cellular communication network factor 3): enables, TAS PMID:10570975
- Clec11a (C-type lectin domain containing 11A): enables, ISS; IBA; ISO
- Cntf (ciliary neurotrophic factor): enables, TAS PMID:12040055; IBA; ISO
- Csf3 (colony stimulating factor 3): enables, IDA PMID:8917083; IBA
- Epgn (epithelial mitogen): enables, ISS; IEA; ISO
- Ereg (epiregulin): enables, TAS PMID:12446600; IDA PMID:9990076; IBA
- Fgf1 (fibroblast growth factor 1): enables, IDA PMID:10890892; IEA; IBA; ISO
- Fgf10 (fibroblast growth factor 10): enables, IEA; IBA; ISO
- Fgf14 (fibroblast growth factor 14): enables, IDA PMID:1824921; IEA
- Fgf2 (fibroblast growth factor 2): enables, IEA; IBA; ISO
- Fgf20 (fibroblast growth factor 20): enables, IDA PMID:11032730; IDA (occurs in midbrain dopaminergic neuron) PMID:11032730; IEA; IBA
- Fgf5 (fibroblast growth factor 5): enables, IDA PMID:11779149; IEA; IBA
- Fgf7 (fibroblast growth factor 7): enables, IMP PMID:11597120; IEA; IBA
- Fgf9 (fibroblast growth factor 9): enables, IDA PMID:15231666; IEA; IBA
- Fgfr3 (fibroblast growth factor receptor 3): enables, NAS PMID:11444149
- Gas6 (growth arrest specific 6): enables, TAS PMID:11290560
- Gdf9 (growth differentiation factor 9): enables, TAS PMID:10612437; IEA
- Gdnf (glial cell derived neurotrophic factor): enables, IDA PMID:12595497; IEA; IBA; ISO
- Hbegf (heparin-binding EGF-like growth factor): enables, IMP PMID:15486316; IBA; IEA; ISO
- Hgf (hepatocyte growth factor): enables, IMP PMID:1826679
- Igf1 (insulin-like growth factor 1): enables, TAS PMID:12388149; IEA; ISO
- Igf2 (insulin-like growth factor 2): enables, IEA; IBA; ISO
- Il12a (interleukin 12A): contributes to, ISO | enables, IEA
- Il12b (interleukin 12B): contributes to, IEA; ISO
- Il7 (interleukin 7): enables, IEA; ISS; ISO
- Jag2 (jagged canonical Notch ligand 2): enables, ISO; ISS PMID:10383933
- Nrtn (neurturin): enables, IDA PMID:10719212; IEA; ISO
- Osgin1 (oxidative stress induced growth inhibitor 1): enables, IBA; IEA; ISO
- Pdgfa (platelet derived growth factor subunit A): enables, TAS PMID:8318539; IEA; ISS; ISO
- Pdgfb (platelet derived growth factor subunit B): enables, IEA; ISS; ISO
- Pgf (placental growth factor): enables, IEA; ISS; IBA; ISO
- Prom2 (prominin 2): enables, TAS PMID:12446606
- Pspn (persephin): enables, IEA; ISS; IBA; ISO
- Ptn (pleiotrophin): enables, IDA PMID:16226713; IEA; IBA; ISO
- Reg1a (regenerating family member 1 alpha): enables, IDA PMID:10526060; IBA; ISO
- Tgfa (transforming growth factor alpha): enables, TAS PMID:2103501; ISS; IBA; ISO
- Vegfa (vascular endothelial growth factor A): enables, IDA PMID:12181492; IDA PMID:16160062; IEA; IBA; 1 more
- Vegfc (vascular endothelial growth factor C): enables, TAS PMID:11683876; IEA; IBA
- Vegfd (vascular endothelial growth factor D): enables, TAS PMID:11683876; IEA; IBA; ISO

Genes annotated directly: enables, IBA; ISO (9):
Manf, Lif, Egf, Il11, Nenf, Gh1, Ntf3, Ambn, Cdnf

Genes annotated directly: enables, IEA (38):
Avgr1, Gdf3, Gdf6, Csf2, Fgf22, Lefty2, Gdf10, Il5, Gdf1, Tgfb2, Bmp8b, Amh, Il2, Fgf6, Rabep1, Bmp15, Mstn, Inhbe, Fgf11, Fgf12, Tgfb3, Fgf21, Il4, Pdgfc, Pdgfd,
Gdf7, Inhbc, Inhba, Gdf11, Rabep2, Inhbb, Gdf5, Inha, Fgf13, Gdf15, Nodal, Lefty1, Bmp5

Genes annotated directly: enables, IBA (5):
- Reg3a (regenerating islet-derived 3 alpha)
- Reg3g (regenerating family member 3 gamma)
- Ngf (nerve growth factor)
- Osgin2 (oxidative stress induced growth inhibitor family member 2)
- Reg3b (regenerating family member 3 beta)

Genes annotated directly: enables, IEA; ISO (9):
Amelx, Angptl3, Bmp10, Bmp7, Csf1, Fgf8, Gdf2, Il3, Tgfb1

Genes annotated directly: enables, ISO (7):
- Agt (angiotensinogen)
- Cripto (cripto, EGF-CFC family member)
- Fbrs (fibrosin)
- Gkn1 (gastrokine 1)
- Il6 (interleukin 6)
- Nrg1 (neuregulin 1)
- Osm (oncostatin M)

Genes annotated directly: enables, IEA; IBA (10):
Vegfb Fgf3 Fgf19 Mdk Fgf4 Fgf23 Fgf17 Fgf16 Fgf18 Ntf4

Complexes and other annotated entities (1):
- Platelet-derived growth factor AB complex: enables, NAS PMID:7679113

Identifier: GO:0008083
Parent terms: is a receptor ligand activity
